Organism: Drosophila melanogaster
Source: TFLink, small- and large-scale evidence

Targets (87):
- Acsx4 (Acyl-CoA synthetase X4)
- Adck5 (aarF domain containing kinase 5)
- Alh (Alhambra)
- Alh-RI
- Alhambra
- AMPKalpha (AMP-activated protein kinase alpha subunit)
- ara (araucan)
- ArgRS-m (Arginyl-tRNA synthetase, mitochondrial)
- atl (atlastin)
- ca (claret)
- caup (caupolican)
- CG10098 (uncharacterized protein)
- CG10283 (uncharacterized protein)
- CG10283-RB
- CG10337 (uncharacterized protein)
- CG11353 (uncharacterized protein)
- CG17816 (uncharacterized protein)
- CG31232
- CG3277 (uncharacterized protein)
- CG3356 (uncharacterized protein)
- CG3847 (uncharacterized protein)
- CG4161 (uncharacterized protein)
- CG4199 (uncharacterized protein)
- CG42389-RG
- CG42671 (uncharacterized protein)
- CG45218 (uncharacterized protein)
- CG5276 (uncharacterized protein)
- CG5708 (uncharacterized protein)
- CG6470 (uncharacterized protein)
- CG8173 (uncharacterized protein)
- CG8281 (uncharacterized protein)
- CG8814 (uncharacterized protein)
- CG9663 (uncharacterized protein)
- Cmpk (Cytidine/uridine monophosphate kinase 1)
- coro (Coronin)
- cype (cyclope)
- DAAM (Dishevelled Associated Activator of Morphogenesis)
- Dhit (Double hit)
- Dip-B (Dipeptidase B)
- dsx (doublesex)
- dve (defective proventriculus)
- Ero1L (Endoplasmic reticulum oxidoreductin-1-like)
- fax (failed axon connections)
- Fem-1 (Fem-1)
- fs(1)N (female sterile (1) Nasrat)
- Gp93 (Glycoprotein 93)
- grnd (grindelwald)
- grsm (granny smith)
- Ifrd1 (Interferon-related developmental regulator 1)
- ihog (interference hedgehog)
- Ipp (Inositol polyphosphate 1-phosphatase)
- koko (kokopelli)
- lilli (lilliputian)
- mfrn (mitoferrin)
- milt (milton)
- Mrp5 (Multidrug resistance protein 5)
- mtgo (miles to go)
- NaCP60E (Na channel protein 60E)
- ncd (non-claret disjunctional)
- Ncoa6 (Nuclear receptor coactivator 6)
- NTPase (NTPase)
- Pa1 (PTIP associated 1)
- PAPLA1 (Phosphatidic Acid Phospholipase A1)
- pbl (pebble)
- Pdk1 (Phosphoinositide-dependent kinase 1)
- Pp2B-14D (Protein phosphatase 2B at 14D)
- raskol (raskol)
- red (red Malpighian tubules)
- Rho1 (Rho1)
- RpL23A (Ribosomal protein L23A)
- RpL24-like (Ribosomal protein L24-like)
- RpL41 (Ribosomal protein L41)
- sea (scheggia)
- Serinc (Serine incorporator)
- Sfxn1-3 (Sideroflexin 1/3)
- so (sine oculis)
- Spc25 (Spc25)
- ss (spineless)
- Tie (Tie-like receptor tyrosine kinase)
- tio (tiptop)
- Tm1 (Tropomyosin 1)
- TMS1-RA
- Vsx1 (Visual system homeobox 1)
- vvl (ventral veins lacking)
- Wdr37 (WD repeat domain 37)
- wls (wntless)
- Wsck (wsck)

Transcription factor: esg (escargot)
